Organism: Bos taurus
Source: Gene Ontology annotations
Aspect: cellular component
Evidence codes: IEA electronic annotation

Genes annotated directly (3):
- PAFAH1B1 (platelet activating factor acetylhydrolase 1b regulatory subunit 1): located in, IEA
- KIF18B (kinesin family member 18B): located in, IEA
- FAM161A (FAM161 centrosomal protein A): located in, IEA

Further genes annotated to more specific terms (2):
- MAPRE3
- MISP (mitotic spindle positioning)

GO term: astral microtubule
Any of the spindle microtubules that radiate in all directions from the spindle poles and are thought to contribute to the forces that separate the poles and position them in relation to the rest of the cell.
Identifier: GO:0000235
Parent terms: is a spindle microtubule; is a cytoplasmic microtubule; part of aster
Child terms with annotated genes: mitotic spindle astral microtubule (3)
